Organism: Drosophila melanogaster
Source: Gene Ontology annotations
Aspect: molecular function
Evidence codes: IBA biological aspect of ancestor; IDA direct assay

Genes annotated directly (3):
- Dic1 (Dicarboxylate carrier 1): enables, IDA PMID:21130726; IBA
- Dic3 (Dicarboxylate carrier 3): enables, IDA PMID:21130726; IBA
- Prestin (prestin): enables, IDA PMID:22321763; IBA

Genes annotated directly: enables, IBA (12):
- CG16736 (uncharacterized protein)
- CG5002 (uncharacterized protein)
- CG5404 (uncharacterized protein)
- CG6125 (uncharacterized protein)
- CG6893 (uncharacterized protein)
- CG6928 (uncharacterized protein)
- CG7912 (uncharacterized protein)
- CG9702 (uncharacterized protein)
- CG9717 (uncharacterized protein)
- Dic2 (Dicarboxylate carrier 2)
- Dic4 (Dicarboxylate carrier 4)
- Esp (Epidermal stripes and patches)

GO term: sulfate transmembrane transporter activity
Enables the transfer of sulfate ions, SO4(2-), from one side of a membrane to the other.
Identifier: GO:0015116
Synonyms: sulphate transporter activity
Parent terms: is a sulfur compound transmembrane transporter activity
